Disease: immunodeficiency 85
Species: Rattus norvegicus
Database: Rat Genome Database disease ontology annotations
Description: A primary immunodeficiency disease characterized by onset of atopic eczema and recurrent respiratory infections in the first decade of life that has material basis in heterozygous mutation in the TOM1 gene on chromosome 22q12.
Identifier: DOID:0061055
Synonyms: IMD85; immunodeficiency 85 and autoimmunity
Parent terms: is a autosomal dominant disease; is a autoimmune disease; is a primary immunodeficiency disease
Evidence codes: ISO sequence orthology

Genes annotated directly (1):
- Tom1 (target of myb1 membrane trafficking protein): ISO from OMIM; ISO from ClinVar PMID:25741868
